IRX6 (Homo sapiens): relations recorded in curated interaction databases

IRX6 interacts with ARID5A (IntAct/BioGRID) [PMID 32296183]; CRX (IntAct/BioGRID) [PMID 32296183]; GLRX3 (IntAct/BioGRID) [PMID 32296183]; HOXA1 (IntAct/BioGRID) [PMID 32296183]; IFNA1 (IntAct) [PMID 33179750]; IFNA10 (IntAct) [PMID 33179750]; IFNA13 (IntAct) [PMID 33179750]; IFNA16 (IntAct) [PMID 33179750]; IFNA17 (IntAct) [PMID 33179750]; IFNA21 (IntAct) [PMID 33179750]; IFNA4 (IntAct) [PMID 33179750]; IFNA7 (IntAct) [PMID 33179750]; IFNL1 (IntAct) [PMID 33179750]; IL15 (IntAct) [PMID 33179750]; IL33 (IntAct) [PMID 33179750]; KRTAP19-7 (IntAct/BioGRID) [PMID 32296183]; MEOX2 (BioGRID) [PMID 32296183]; MYL2 (IntAct) [PMID 32296183]; NFKBID (IntAct/BioGRID) [PMID 32296183]; PFDN5 (IntAct/BioGRID) [PMID 32296183]; TBX19 (IntAct/BioGRID) [PMID 32296183]; TLE5 (IntAct/BioGRID) [PMID 32296183]; TNFSF14 (IntAct) [PMID 33179750]; TNFSF9 (IntAct) [PMID 33179750]; TRIB3 (IntAct/BioGRID) [PMID 32296183].
IRX6 interacts with XCL1 (IntAct) [PMID 33179750]; XCL2 (IntAct) [PMID 33179750].